Organism: Aspergillus nidulans FGSC A4
Source: Gene Ontology annotations
Aspect: cellular component
Evidence codes: IEA electronic annotation

Genes annotated directly: part of, IEA (4):
- ANIA_04894 (SAGA histone acetyltransferase complex subunit SPT7)
- adaB (chromatin-binding transcription regulator ADA2)
- ANIA_08232 (TATA-binding protein-associated factor TAF6)
- gcnE (histone acetyltransferase GCN5)

GO term: SLIK (SAGA-like) complex
A SAGA-type histone acetyltransferase complex that contains a smaller form of Spt7 (lacking the SPT8 binding region) than the fungal SAGA complex, and consequently lacks Spt8. The complex is involved in the yeast retrograde response pathway, which is important for gene expression changes during mitochondrial dysfunction.
Identifier: GO:0046695
Synonyms: SAGA (alt) complex; SALSA complex; SLIK/SALSA complex
Parent terms: is a SAGA-type complex
